Organism: Mus musculus
Source: miEAA, miRWalk GO mature

microRNAs (54):
mmu-miR-223-3p, mmu-miR-217-5p, mmu-miR-206-3p, mmu-miR-30c-5p, mmu-miR-101a-3p, mmu-miR-128-3p, mmu-miR-9-5p, mmu-miR-541-5p, mmu-miR-137-3p, mmu-miR-1a-3p, mmu-miR-2861, mmu-miR-124-3p, mmu-mir-137, mmu-miR-211-5p, mmu-miR-135a-5p, mmu-miR-26a-5p, mmu-miR-16-5p, mmu-miR-125b-5p, mmu-miR-133a-3p, mmu-miR-149-5p, mmu-miR-17-5p, mmu-miR-106b-5p, mmu-miR-134-5p, mmu-miR-181a-5p, mmu-let-7b-5p,
mmu-miR-145a-5p, mmu-miR-218-5p, mmu-miR-34b-5p, mmu-miR-140-5p, mmu-miR-200a-3p, mmu-miR-26b-5p, mmu-miR-7b-5p, mmu-miR-758-3p, mmu-miR-301b-3p, mmu-miR-425-5p, mmu-miR-27b-3p, mmu-miR-466h-5p, mmu-miR-326-3p, mmu-miR-324-5p, mmu-miR-709, mmu-miR-338-3p, mmu-miR-297a-5p, mmu-miR-23a-3p, mmu-miR-205-5p, mmu-miR-136-5p, mmu-miR-141-3p, mmu-miR-15a-5p, mmu-miR-24-3p, mmu-miR-204-5p, mmu-miR-20a-5p,
mmu-miR-34c-5p, mmu-miR-324-3p, mmu-miR-103-3p, mmu-miR-23b-3p

microRNA set: GO0001649 osteoblast differentiation
